# Kidney (part 1 of 6)

Organism: Homo sapiens
Source: Enrichr library Jensen TISSUES
Set type: genes or proteins expressed in a tissue or cell type
Resource: http://tissues.jensenlab.org/

Genes (16954):
61E3, A-575C2, A0A096LP93, A1BG, A1CF, A2A3Q1, A2BGT6, A2M, A4D104, A4D1Z2, A4D251, A4GALT, A6NFM0, A8MUH5, A8MV45, A8MW02, A8MZ04, AAAS, AACS, AADACL4, AADAT, AAGAB, AAK1, AAMDC, AAMP,
AANAT, AAR2, AARD, AARS1, AARS2, AASDH, AASDHPPT, AASS, AATF, ABAT, ABCA1, ABCA10, ABCA12, ABCA13, ABCA2, ABCA3, ABCA4, ABCA5, ABCA6, ABCA7, ABCA8, ABCA9, ABCB1, ABCB10, ABCB11,
ABCB4, ABCB5, ABCB7, ABCB8, ABCB9, ABCC1, ABCC10, ABCC11, ABCC12, ABCC2, ABCC3, ABCC4, ABCC5, ABCC6, ABCC8, ABCC9, ABCD1, ABCD2, ABCD3, ABCD4, ABCE1, ABCF1, ABCF2, ABCF3, ABCG1,
ABCG2, ABCG4, ABCG8, ABHD1, ABHD10, ABHD11, ABHD12, ABHD12B, ABHD13, ABHD14A-ACY1, ABHD14B, ABHD15, ABHD16A, ABHD16B, ABHD17A, ABHD17B, ABHD17C, ABHD18, ABHD2, ABHD3, ABHD4, ABHD5, ABHD6, ABHD8, ABI1,
ABI2, ABI3, ABI3BP, ABITRAM, ABL1, ABL2, ABLIM1, ABLIM2, ABLIM3, ABR, ABRA, ABRACL, ABRAXAS1, ABRAXAS2, ABT1, ABTB1, ABTB2, ABTB3, AC002321, AC026703, AC092811, AC115618, AC145205, AC145212, ACAA1,
ACAA2, ACACA, ACACB, ACAD10, ACAD11, ACAD8, ACAD9, ACADL, ACADM, ACADS, ACADSB, ACADVL, ACAN, ACAP1, ACAP2, ACAP3, ACAT1, ACAT2, ACBD3, ACBD4, ACBD5, ACBD6, ACCS, ACD, ACE,
ACE2, ACER1, ACER2, ACER3, ACHE, ACIN1, ACKR1, ACKR2, ACKR3, ACKR4, ACKR5, ACLY, ACMSD, ACO1, ACO2, ACOD1, ACOT1, ACOT11, ACOT12, ACOT13, ACOT2, ACOT4, ACOT6, ACOT7, ACOT8,
ACOT9, ACOX1, ACOX2, ACOX3, ACOXL, ACP1, ACP2, ACP3, ACP5, ACP6, ACP7, ACR, ACRBP, ACSBG1, ACSBG2, ACSF2, ACSF3, ACSL1, ACSL3, ACSL4, ACSL5, ACSL6, ACSM1, ACSM2A, ACSM2B,
ACSM3, ACSM4, ACSM5, ACSM6, ACSS1, ACSS2, ACSS3, ACTA1, ACTA2, ACTB, ACTBL2, ACTC1, ACTG1, ACTG2, ACTL6A, ACTL7A, ACTL8, ACTL9, ACTMAP, ACTN1, ACTN2, ACTN4, ACTR10, ACTR1A, ACTR1B,
ACTR2, ACTR3, ACTR3B, ACTR3C, ACTR5, ACTR6, ACTR8, ACTRT2, ACTRT3, ACVR1, ACVR1B, ACVR1C, ACVR2A, ACVR2B, ACVRL1, ACY1, ACY3, ACYP1, ACYP2, ADA, ADA2, ADAD1, ADAD2, ADAM10, ADAM12,
ADAM15, ADAM17, ADAM19, ADAM20, ADAM22, ADAM23, ADAM28, ADAM29, ADAM32, ADAM33, ADAM7, ADAM8, ADAM9, ADAMDEC1, ADAMTS1, ADAMTS10, ADAMTS12, ADAMTS13, ADAMTS14, ADAMTS15, ADAMTS16, ADAMTS17, ADAMTS18, ADAMTS19, ADAMTS2,
ADAMTS20, ADAMTS3, ADAMTS4, ADAMTS5, ADAMTS6, ADAMTS7, ADAMTS9, ADAMTSL1, ADAMTSL2, ADAMTSL3, ADAMTSL4, ADAMTSL4-AS1, ADAMTSL5, ADAP2, ADAR, ADARB1, ADARB2, ADAT1, ADAT2, ADAT3, ADCK1, ADCK2, ADCK5, ADCY1, ADCY10,
ADCY2, ADCY3, ADCY4, ADCY5, ADCY6, ADCY7, ADCY8, ADCY9, ADCYAP1R1, ADD1, ADD2, ADD3, ADGB, ADGRA2, ADGRA3, ADGRB1, ADGRB2, ADGRB3, ADGRD1, ADGRD2, ADGRE1, ADGRE2, ADGRE3, ADGRE5, ADGRF1,
ADGRF2P, ADGRF3, ADGRF4, ADGRF5, ADGRG1, ADGRG2, ADGRG3, ADGRG4, ADGRG5, ADGRG6, ADGRG7, ADGRL1, ADGRL2, ADGRL3, ADGRL4, ADGRV1, ADH1A, ADH1B, ADH4, ADH5, ADH6, ADH7, ADHFE1, ADI1, ADIG,
ADIPOQ, ADIPOR1, ADIPOR2, ADIRF, ADISSP, ADK, ADM, ADM2, ADNP, ADNP2, ADO, ADORA1, ADORA2A, ADORA3, ADPGK, ADPRH, ADPRHL1, ADPRM, ADPRS, ADRA1A, ADRA1B, ADRA1D, ADRA2A, ADRA2B, ADRA2C,
ADRB1, ADRB2, ADRM1, ADSL, ADSS1, ADSS2, ADTRP, AEBP1, AEBP2, AEN, AFAP1, AFAP1L1, AFAP1L2, AFDN, AFF1, AFF2, AFF3, AFF4, AFG1L, AFG2A, AFG2B, AFG3L2, AFM, AFMID, AFP,
AFTPH, AGA, AGAP1, AGAP10P, AGAP2, AGAP3, AGAP4, AGAP5, AGAP6, AGAP7P, AGBL1, AGBL2, AGBL3, AGBL4, AGBL5, AGER, AGFG1, AGFG2, AGGF1, AGK, AGL, AGMAT, AGMO, AGO1, AGO2,
AGO3, AGO4, AGPAT1, AGPAT2, AGPAT3, AGPAT4, AGPAT5, AGPS, AGR2, AGR3, AGRN, AGRP, AGT, AGTPBP1, AGTR1, AGTR2, AGTRAP, AGXT, AGXT2, AHCTF1, AHCY, AHCYL1, AHCYL2, AHDC1, AHI1,
AHNAK, AHNAK2, AHR, AHSA1, AHSA2P, AHSG, AHSP, AIDA, AIF1, AIF1L, AIFM1, AIFM2, AIFM3, AIG1, AIM2, AIMP1, AIMP2, AIP, AIRE, AIRIM, AJAP1, AJM1, AJUBA, AK096379, AK1,
AK2, AK3, AK4, AK5, AK7, AK8, AK9, AKAIN1, AKAP1, AKAP10, AKAP11, AKAP12, AKAP13, AKAP14, AKAP17A, AKAP19, AKAP3, AKAP5, AKAP6, AKAP7, AKAP8, AKAP8L, AKAP9, AKIP1, AKIRIN1,
AKIRIN2, AKNA, AKNAD1, AKR1A1, AKR1B1, AKR1B10, AKR1B15, AKR1C1, AKR1C2, AKR1C3, AKR1C4, AKR1C8, AKR1D1, AKR1E2, AKR7A2, AKR7A3, AKT1, AKT1S1, AKT2, AKT3, AKTIP, AL137798, AL354898, AL583828, AL592170,
AL603926, ALAD, ALAS1, ALAS2, ALB, ALCAM, ALDH16A1, ALDH18A1, ALDH1A1, ALDH1A2, ALDH1A3, ALDH1B1, ALDH1L1, ALDH1L2, ALDH2, ALDH3A1, ALDH3A2, ALDH3B2, ALDH4A1, ALDH5A1, ALDH6A1, ALDH7A1, ALDH8A1, ALDH9A1, ALDOA,
ALDOB, ALDOC, ALG1, ALG10, ALG10B, ALG12, ALG13, ALG14, ALG1L1P, ALG2, ALG3, ALG5, ALG6, ALG8, ALG9, ALK, ALKAL1, ALKAL2, ALKBH1, ALKBH2, ALKBH3, ALKBH4, ALKBH5, ALKBH6, ALKBH7,
ALKBH8, ALLC, ALMS1, ALOX12, ALOX12B, ALOX15, ALOX5, ALOX5AP, ALOXE3, ALPG, ALPI, ALPK1, ALPK2, ALPK3, ALPL, ALS2, ALS2CL, ALX1, ALYREF, AMACR, AMBN, AMBP, AMBRA1, AMD1, AMDHD1,
AMDHD2, AMELX, AMER1, AMER3, AMFR, AMH, AMIGO1, AMIGO2, AMIGO3, AMMECR1, AMMECR1L, AMN, AMN1, AMOT, AMOTL1, AMOTL2, AMPD1, AMPD2, AMPD3, AMPH, AMT, AMTN, AMY1A, AMY2B, AMZ1,
AMZ2, ANAPC1, ANAPC10, ANAPC11, ANAPC13, ANAPC15, ANAPC16, ANAPC2, ANAPC4, ANAPC5, ANAPC7, ANG, ANGEL1, ANGEL2, ANGPT1, ANGPT2, ANGPT4, ANGPTL1, ANGPTL2, ANGPTL3, ANGPTL4, ANGPTL5, ANGPTL6, ANGPTL7, ANHX,
ANK1, ANK2, ANK3, ANKAR, ANKDD1B, ANKEF1, ANKFN1, ANKFY1, ANKH, ANKHD1, ANKIB1, ANKK1, ANKLE1, ANKLE2, ANKMY1, ANKMY2, ANKRA2, ANKRD10, ANKRD11, ANKRD12, ANKRD13A, ANKRD13B, ANKRD13C, ANKRD13C-DT, ANKRD13D,
ANKRD16, ANKRD17, ANKRD18A, ANKRD18B, ANKRD2, ANKRD20A1, ANKRD20A2P, ANKRD20A4P, ANKRD22, ANKRD23, ANKRD24, ANKRD26, ANKRD27, ANKRD28, ANKRD29, ANKRD30A, ANKRD30B, ANKRD31, ANKRD33, ANKRD33B, ANKRD34A, ANKRD34B, ANKRD34C, ANKRD35, ANKRD36,
ANKRD36BP1, ANKRD36C, ANKRD37, ANKRD39, ANKRD40, ANKRD42, ANKRD44, ANKRD45, ANKRD46, ANKRD49, ANKRD50, ANKRD52, ANKRD53, ANKRD54, ANKRD55, ANKRD6, ANKRD61, ANKRD7, ANKRD9, ANKS1A, ANKS1B, ANKS3, ANKS4B, ANKS6, ANKUB1,
ANKZF1, ANLN, ANO1, ANO10, ANO2, ANO3, ANO4, ANO5, ANO6, ANO8, ANO9, ANP32A, ANP32B, ANP32D, ANP32E, ANPEP, ANTKMT, ANTXR1, ANTXR2, ANXA1, ANXA10, ANXA11, ANXA13, ANXA2, ANXA2R,
ANXA3, ANXA4, ANXA5, ANXA6, ANXA7, ANXA8, ANXA8L1, ANXA9, AOAH, AOC1, AOC2, AOC3, AOPEP, AOX1, AP1AR, AP1B1, AP1G1, AP1G2, AP1M1, AP1M2, AP1S1, AP1S2, AP1S3, AP2A1, AP2A2,
AP2B1, AP2M1, AP2S1, AP3B1, AP3B2, AP3D1, AP3M1, AP3M2, AP3S1, AP3S2, AP4B1, AP4E1, AP4M1, AP4S1, AP5M1, AP5S1, AP5Z1, APAF1, APBA1, APBA2, APBA3, APBB1, APBB1IP, APBB2, APBB3,
APC, APC2, APCDD1, APCDD1L, APCS, APEH, APEX1, APEX2, APH1A, APH1B, API5, APIP, APLF, APLN, APLNR, APLP1, APLP2, APMAP, APOA1, APOA2, APOA4, APOB, APOBEC2, APOBEC3A, APOBEC3C,
APOBEC3D, APOBEC3G, APOBEC3H, APOBEC4, APOBR, APOC1, APOC2, APOC3, APOD, APOE, APOF, APOH, APOL1, APOL2, APOL3, APOL4, APOL5, APOL6, APOLD1, APOM, APOO, APOOL, APP, APPBP2, APPL1,
APPL2, APRG1, APRT, APTX, AQP1, AQP11, AQP12A, AQP12B, AQP2, AQP3, AQP4, AQP6, AQP7, AQP8, AQR, AR, ARAF, ARAP1, ARAP2, ARAP3, ARB2A, ARC, ARCN1, AREG, AREL1,
ARF1, ARF3, ARF4, ARF5, ARF6, ARFGAP1, ARFGAP2, ARFGAP3, ARFGEF1, ARFGEF2, ARFGEF3, ARFIP1, ARFIP2, ARFRP1, ARG1, ARG2, ARGFX, ARGLU1, ARHGAP1, ARHGAP10, ARHGAP11A, ARHGAP11B, ARHGAP12, ARHGAP15, ARHGAP17,
ARHGAP18, ARHGAP19, ARHGAP20, ARHGAP21, ARHGAP22, ARHGAP23, ARHGAP24, ARHGAP25, ARHGAP26, ARHGAP27, ARHGAP28, ARHGAP29, ARHGAP30, ARHGAP31, ARHGAP32, ARHGAP33, ARHGAP35, ARHGAP36, ARHGAP39, ARHGAP4, ARHGAP40, ARHGAP42, ARHGAP44, ARHGAP45, ARHGAP5,
ARHGAP6, ARHGAP9, ARHGDIA, ARHGDIB, ARHGDIG, ARHGEF1, ARHGEF10, ARHGEF10L, ARHGEF11, ARHGEF12, ARHGEF15, ARHGEF16, ARHGEF17, ARHGEF18, ARHGEF19, ARHGEF2, ARHGEF25, ARHGEF26, ARHGEF28, ARHGEF3, ARHGEF35, ARHGEF37, ARHGEF38, ARHGEF39, ARHGEF4,
ARHGEF40, ARHGEF5, ARHGEF6, ARHGEF7, ARHGEF9, ARID1A, ARID1B, ARID2, ARID3A, ARID3B, ARID4A, ARID4B, ARID5A, ARID5B, ARIH1, ARIH2, ARIH2OS, ARK2C, ARK2N, ARL1, ARL10, ARL11, ARL13A, ARL13B, ARL14,
ARL14EP, ARL15, ARL16, ARL17B, ARL2, ARL2BP, ARL3, ARL4A, ARL4C, ARL4D, ARL5A, ARL5B, ARL5C, ARL6, ARL6IP1, ARL6IP4, ARL6IP5, ARL6IP6, ARL8A, ARL8B, ARLN, ARMC1, ARMC10, ARMC2, ARMC3,
ARMC5, ARMC6, ARMC7, ARMC8, ARMC9, ARMCX1, ARMCX2, ARMCX3, ARMCX4, ARMCX5, ARMCX6, ARMH1, ARMH3, ARMH4, ARNT, ARNT2, ARPC1A, ARPC2, ARPC3, ARPC4, ARPC5, ARPC5L, ARPIN, ARPP19, ARR3,
ARRB1, ARRB2, ARRDC1, ARRDC1-AS1, ARRDC2, ARRDC3, ARRDC4, ARRDC5, ARSA, ARSB, ARSD, ARSF, ARSG, ARSH, ARSJ, ARSK, ARSL, ART1, ART4, ART5, ARTN, ARV1, ARVCF, AS3MT, ASAH1,
ASAH2, ASAH2B, ASAP1, ASAP2, ASAP3, ASB1, ASB10, ASB11, ASB12, ASB13, ASB14, ASB15, ASB16, ASB16-AS1, ASB17, ASB2, ASB3, ASB4, ASB5, ASB6, ASB7, ASB8, ASB9, ASCC1, ASCC2,
ASCC3, ASCL3, ASCL4, ASF1A, ASGR2, ASH1L, ASH2L, ASIC2, ASIC3, ASIC4, ASIP, ASL, ASMT, ASMTL, ASNS, ASNSD1, ASPA, ASPDH, ASPG, ASPH, ASPHD1, ASPHD2, ASPM, ASPN, ASPRV1,
ASPSCR1, ASRGL1, ASS1, ASTE1, ASTL, ASTN2, ASXL1, ASXL2, ASXL3, ASZ1, ATAD1, ATAD2, ATAD2B, ATAD3A, ATAD3B, ATAD3C, ATAD5, ATAT1, ATE1, ATF1, ATF2, ATF3, ATF4, ATF5, ATF6,
ATF6B, ATF7, ATF7IP, ATF7IP2, ATG10, ATG101, ATG12, ATG13, ATG14, ATG16L1, ATG16L2, ATG2A, ATG2B, ATG3, ATG4A, ATG4B, ATG4C, ATG4D, ATG5, ATG7, ATG9A, ATIC, ATL1, ATL2, ATL3,
ATM, ATMIN, ATN1, ATOH7, ATOH8, ATOSA, ATOSB, ATOX1, ATP10A, ATP10B, ATP10D, ATP11A, ATP11AUN, ATP11B, ATP11C, ATP12A, ATP13A1, ATP13A2, ATP13A3, ATP13A4, ATP13A5, ATP1A1, ATP1A1-AS1, ATP1A2, ATP1A3,
ATP1A4, ATP1B1, ATP1B2, ATP1B3, ATP1B4, ATP23, ATP2A1, ATP2A2, ATP2A3, ATP2B1, ATP2B2, ATP2B3, ATP2B4, ATP2C1, ATP2C2, ATP4A, ATP4B, ATP5F1A, ATP5F1B, ATP5F1C, ATP5F1D, ATP5F1E, ATP5F1EP2, ATP5IF1, ATP5MC1,
ATP5MC2, ATP5MC3, ATP5ME, ATP5MF, ATP5MG, ATP5MJ, ATP5MK, ATP5PB, ATP5PD, ATP5PF, ATP5PO, ATP6AP1, ATP6AP1L, ATP6AP2, ATP6V0A1, ATP6V0A2, ATP6V0A4, ATP6V0B, ATP6V0C, ATP6V0D1, ATP6V0D2, ATP6V0E1, ATP6V0E2, ATP6V1A, ATP6V1B1,
ATP6V1B2, ATP6V1C1, ATP6V1C2, ATP6V1D, ATP6V1E1, ATP6V1E2, ATP6V1F, ATP6V1G1, ATP6V1G2, ATP6V1G3, ATP6V1H, ATP7A, ATP7B, ATP8A1, ATP8A2, ATP8B1, ATP8B2, ATP8B3, ATP8B4, ATP9A, ATP9B, ATPAF1, ATPAF2, ATPSCKMT, ATR,
ATRAID, ATRIP, ATRN, ATRNL1, ATRX, ATXN1, ATXN10, ATXN1L, ATXN2, ATXN2L, ATXN3, ATXN3L, ATXN7, ATXN7L1, ATXN7L2, ATXN7L3, AUH, AUNIP, AUP1, AURKA, AURKAIP1, AURKB, AURKC, AUTS2, AVEN,
AVIL, AVL9, AVPI1, AVPR1A, AVPR1B, AVPR2, AWAT1, AXDND1, AXIN1, AXIN2, AXL, AZGP1, AZI2, AZIN1, AZIN2, AZU1, B1AKH7, B1B108, B1H0U8, B2M, B3GALNT1, B3GALNT2, B3GALT2, B3GALT4, B3GALT5,
B3GALT5-AS1, B3GALT6, B3GAT1, B3GAT2, B3GAT3, B3GLCT, B3GNT1, B3GNT3, B3GNT4, B3GNT5, B3GNT6, B3GNT7, B3GNT8, B3GNT9, B4DH84, B4DLE8, B4DNW2, B4DUG6, B4GALNT1, B4GALNT2, B4GALNT3, B4GALNT4, B4GALT1, B4GALT2, B4GALT3,
B4GALT4, B4GALT5, B4GALT6, B4GALT7, B5MC12, B8ZZ52, B8ZZR3, B8ZZS3, B8ZZY5, B9A019, B9D1, B9D2, BAALC, BAAT, BABAM1, BABAM2, BACE1, BACE2, BACH1, BACH2, BAD, BAG1, BAG2, BAG3, BAG4,
BAG5, BAG6, BAHCC1, BAHD1, BAIAP2, BAIAP2L1, BAIAP2L2, BAIAP3, BAK1, BAMBI, BANF1, BANF2, BANK1, BANP, BAP1, BARD1, BARHL1, BARHL2, BARX2, BASP1, BATF, BATF2, BATF3, BAX, BAZ1A,
BAZ1B, BAZ2A, BAZ2B, BBC3, BBLN, BBOF1, BBOX1, BBS1, BBS10, BBS12, BBS2, BBS4, BBS5, BBS7, BBS9, BBX, BCAM, BCAP29, BCAP31, BCAR1, BCAR3, BCAS1, BCAS2, BCAS3, BCAS4,
BCAT1, BCAT2, BCCIP, BCDIN3D, BCHE, BCKDHA, BCKDHB, BCKDK, BCL10, BCL11A, BCL2, BCL2L1, BCL2L10, BCL2L11, BCL2L12, BCL2L13, BCL2L14, BCL2L15, BCL2L2, BCL3, BCL6, BCL6B, BCL7A, BCL7B, BCL7C,
BCL9, BCL9L, BCLAF1, BCLAF3, BCO1, BCO2, BCOR, BCORL1, BCR, BCS1L, BDH1, BDH2, BDKRB1, BDKRB2, BDNF, BDP1, BEAN1, BECN1, BEGAIN, BEND2, BEND3, BEND4, BEND5, BEND6, BEND7,
BEST2, BEST3, BET1, BET1L, BEX1, BEX2, BEX3, BEX4, BEX5, BFAR, BFSP1, BFSP2, BGLAP, BGN, BHLHA15, BHLHA9, BHLHE22, BHLHE23, BHLHE40, BHLHE41, BHMT, BHMT2, BICC1, BICD1, BICD2,
BICDL1, BICDL2, BICRA, BICRAL, BID, BIK, BIN1, BIN2, BIN3, BIRC2, BIRC3, BIRC5, BIRC6, BIRC7, BIRC8, BIVM, BKGD, BLACE, BLCAP, BLK, BLM, BLMH, BLNK, BLOC1S1, BLOC1S2,
BLOC1S3, BLOC1S4, BLOC1S5, BLOC1S6, BLTP1, BLTP2, BLTP3A, BLTP3B, BLVRA, BLVRB, BLZF1, BMAL1, BMAL2, BMERB1, BMF, BMI1, BMP1, BMP2, BMP2K, BMP3, BMP4, BMP5, BMP6, BMP7, BMPER,
BMPR1A, BMPR1B, BMPR2, BMS1, BMX, BNC2, BNIP1, BNIP2, BNIP3, BNIP3L, BNIP5, BNIPL, BOC, BOD1, BOD1L1, BOK, BOLA1, BOLA2, BOLA2B, BOLA3, BOLL, BORA, BORCS5, BORCS6, BORCS7,
BPGM, BPHL, BPI, BPIFB3, BPIFB6, BPIFC, BPNT1, BPNT2, BPTF, BRAF, BRAP, BRAT1, BRCA1, BRCA2, BRCC3, BRD1, BRD10, BRD2, BRD3, BRD4, BRD7, BRD8, BRD9, BRDT, BRF1,
BRF2, BRI3, BRI3BP, BRICD5, BRINP1, BRINP3, BRIP1, BRIX1, BRME1, BRMS1, BRMS1L, BROX, BRPF1, BRPF3, BRS3, BRWD1, BRWD3, BSCL2, BSDC1, BSG, BSN, BSND, BSPH1, BSPRY, BST1,
BST2, BSX, BTAF1, BTBD1, BTBD10, BTBD16, BTBD17, BTBD18, BTBD19, BTBD2, BTBD3, BTBD6, BTBD7, BTBD8, BTBD9, BTC, BTD, BTF3, BTF3L4, BTG1, BTG2, BTG3, BTK, BTN1A1, BTN2A1,
BTN2A2, BTN3A1, BTN3A2, BTN3A3, BTNL2, BTNL3, BTNL8, BTNL9, BTRC, BUB1, BUB1B, BUB3, BUD13, BUD23, BUD31, BYSL, BZW1, BZW2, C10orf120, C10orf126, C10orf53, C10orf55, C10orf62, C10orf67, C10orf71,
C10orf88, C10orf90, C10orf95, C11orf24, C11ORF48, C11orf52, C11orf58, C11orf65, C11orf68, C11orf71, C11orf86, C11orf87, C11orf91, C11orf96, C12orf42, C12orf43, C12orf56, C12orf57, C12orf60, C12orf76, C14orf119, C14orf132, C14orf180, C14orf39, C14orf93,
C15orf32, C15orf40, C15orf61, C15orf62, C16orf46, C16orf54, C16orf78, C16orf86, C16orf89, C16orf96, C17orf100, C17orf107, C17orf58, C17orf75, C17orf78, C18ORF21, C18orf32, C18orf54, C18orf63, C19orf12, C19orf18, C19orf25, C19orf33, C19orf38, C19orf44,
C19orf47, C19orf48P, C19orf53, C19orf81, C1D, C1GALT1, C1GALT1C1, C1orf105, C1orf115, C1orf116, C1orf122, C1orf141, C1orf159, C1orf162, C1orf167, C1orf174, C1orf185, C1orf198, C1orf21, C1orf216, C1orf220, C1orf226, C1orf35, C1orf50, C1orf52,
C1orf53, C1orf54, C1orf56, C1orf74, C1orf87, C1orf94, C1QA, C1QB, C1QBP, C1QC, C1QL2, C1QL3, C1QTNF1, C1QTNF12, C1QTNF2, C1QTNF3, C1QTNF4, C1QTNF6, C1QTNF7, C1QTNF8, C1QTNF9, C1QTNF9B, C1R, C1RL, C1S,
C2, C20orf144, C20orf202, C20orf96, C21orf140, C21orf58, C21orf91, C22orf15, C22orf23, C22orf39, C22orf46P, C2CD2, C2CD2L, C2CD3, C2CD4B, C2CD4C, C2CD5, C2orf15, C2orf42, C2orf66, C2orf68, C2orf69, C2orf72, C2orf76, C2orf80,
C2orf81, C3, C3AR1, C3orf18, C3orf22, C3orf36, C3orf38, C3orf49, C3orf52, C3orf62, C3orf70, C4A, C4B, C4BPA, C4BPB, C4orf17, C4orf33, C4orf36, C4orf46, C4orf51, C5, C5AR1, C5AR2, C5orf15, C5orf22,
C5orf24, C5orf34, C5orf46, C5orf47, C5orf52, C5orf58, C5orf63, C5orf67, C6, C6orf118, C6orf120, C6orf132, C6orf136, C6orf163, C6orf47, C6orf52, C6orf58, C6orf62, C6orf89, C7, C7orf25, C7orf57, C8A, C8B, C8G,
C8orf33, C8orf34, C8orf44, C8orf48, C8orf58, C8orf76, C8orf82, C9, C9IZ59, C9J9V8, C9JKK2, C9JYP6, C9orf152, C9orf153, C9orf163, C9orf40, C9orf43, C9orf57, C9orf72, C9orf78, C9orf85, CA1, CA10, CA11, CA12,
CA13, CA14, CA2, CA3, CA4, CA5B, CA7, CA8, CA9, CAAP1, CAB39, CAB39L, CABCOCO1, CABIN1, CABLES1, CABLES2, CABP1, CABP2, CABP4, CABP5, CABP7, CABS1, CABYR, CACFD1, CACHD1,
CACNA1B, CACNA1C, CACNA1D, CACNA1E, CACNA1G, CACNA1H, CACNA1S, CACNA2D1, CACNA2D2, CACNA2D3, CACNA2D4, CACNB1, CACNB2, CACNB3, CACNB4, CACNG1, CACNG3, CACNG5, CACNG6, CACNG7, CACTIN, CACUL1, CACYBP, CAD, CADM1,
CADM2, CADM4, CADPS, CADPS2, CAGE1, CALB1, CALB2, CALCA, CALCOCO1, CALCOCO2, CALCR, CALCRL, CALD1, CALHM1, CALHM2, CALHM3, CALHM4, CALHM5, CALHM6, CALM1, CALM2, CALM3, CALML3, CALML4, CALML6,
CALN1, CALR, CALU, CALY, CAMK1, CAMK1D, CAMK1G, CAMK2A, CAMK2D, CAMK2G, CAMK2N1, CAMK2N2, CAMK4, CAMKK1, CAMKK2, CAMKMT, CAMKV, CAMLG, CAMP, CAMSAP1, CAMSAP2, CAMSAP3, CAMTA1, CAMTA2, CAND1,
CAND2, CANT1, CANX, CAP1, CAP2, CAPG, CAPN1, CAPN10, CAPN11, CAPN12, CAPN13, CAPN14, CAPN15, CAPN2, CAPN3, CAPN5, CAPN6, CAPN7, CAPN8, CAPN9, CAPNS1, CAPRIN1, CAPRIN2, CAPS, CAPS2,
CAPZA1, CAPZA2, CAPZB, CARD10, CARD11, CARD14, CARD16, CARD19, CARD6, CARD8, CARD9, CARF, CARHSP1, CARINH, CARM1, CARMIL1, CARMIL2, CARMIL3, CARNMT1, CARNS1, CARS1, CARS2, CARTPT, CASC3, CASD1,
CASK, CASKIN1, CASKIN2, CASP1, CASP10, CASP14, CASP16P, CASP2, CASP3, CASP4, CASP5, CASP6, CASP7, CASP8, CASP9, CASQ1, CASQ2, CASR, CASS4, CAST, CASTOR1, CASTOR2, CASTOR3P, CASZ1, CAT,
CATIP, CATSPER2, CATSPERB, CATSPERE, CATSPERG, CATSPERQ, CATSPERT, CATSPERZ, CAV1, CAV2, CAV3, CAVIN1, CAVIN2, CAVIN3, CAVIN4, CBARP, CBFA2T2, CBFB, CBL, CBLB, CBLC, CBLL1, CBLL2, CBLN4, CBR1,
CBR3, CBR4, CBS, CBX1, CBX2, CBX3, CBX4, CBX5, CBX6, CBX7, CBX8, CBY1, CC2D1A, CC2D1B, CC2D2A, CCAR1, CCAR2, CCBE1, CCDC102A, CCDC102B, CCDC106, CCDC107, CCDC110, CCDC112, CCDC116,
CCDC117, CCDC12, CCDC120, CCDC121, CCDC122, CCDC124, CCDC125, CCDC126, CCDC127, CCDC13, CCDC134, CCDC136, CCDC137, CCDC138, CCDC14, CCDC140, CCDC141, CCDC142, CCDC144A, CCDC144NL, CCDC146, CCDC148, CCDC149, CCDC15, CCDC150,
CCDC152, CCDC154, CCDC157, CCDC158, CCDC159, CCDC160, CCDC163, CCDC167, CCDC169, CCDC169-SOHLH2, CCDC17, CCDC170, CCDC171, CCDC172, CCDC174, CCDC175, CCDC178, CCDC18, CCDC180, CCDC181, CCDC182, CCDC183, CCDC184, CCDC185, CCDC186,
CCDC190, CCDC191, CCDC198, CCDC22, CCDC24, CCDC25, CCDC27, CCDC28A, CCDC28B, CCDC3, CCDC30, CCDC32, CCDC34, CCDC38, CCDC39, CCDC40, CCDC42, CCDC43, CCDC47, CCDC50, CCDC51, CCDC57, CCDC59, CCDC6, CCDC61,
CCDC62, CCDC63, CCDC66, CCDC68, CCDC69, CCDC7, CCDC70, CCDC71, CCDC73, CCDC74A, CCDC74B, CCDC77, CCDC78, CCDC8, CCDC80, CCDC81, CCDC82, CCDC83, CCDC85A, CCDC85B, CCDC85C, CCDC86, CCDC87, CCDC88A, CCDC88B,
CCDC88C, CCDC89, CCDC9, CCDC90B, CCDC91, CCDC92, CCDC93, CCDC97, CCDC9B, CCER1, CCHCR1, CCIN, CCK, CCKAR, CCKBR, CCL1, CCL11, CCL14, CCL15-CCL14, CCL17, CCL19, CCL2, CCL21, CCL23, CCL24,
CCL25, CCL28, CCL3, CCL3L1, CCL4, CCL4L1, CCL5, CCL8, CCM2, CCM2L, CCN1, CCN2, CCN3, CCN4, CCN6, CCNA2, CCNB1, CCNB1IP1, CCNB2, CCNB3, CCNC, CCND1, CCND2, CCND3, CCNDBP1,
CCNE1, CCNE2, CCNG1, CCNG2, CCNH, CCNI, CCNI2, CCNJ, CCNJL, CCNK, CCNL1, CCNL2, CCNP, CCNQ, CCNT1, CCNT2, CCNY, CCNYL1, CCP110, CCPG1, CCR1, CCR10, CCR2, CCR3, CCR5,
CCR6, CCR9, CCRL2, CCS, CCSAP, CCSER1, CCSER2, CCT2, CCT3, CCT4, CCT5, CCT6A, CCT6B, CCT7, CCT8, CCT8L2, CCZ1, CCZ1B, CD101, CD109, CD14, CD151, CD160, CD163, CD163L1,
CD164, CD180, CD1A, CD1B, CD1C, CD1E, CD2, CD200, CD209, CD226, CD244, CD248, CD274, CD276, CD28, CD2AP, CD2BP2, CD300A, CD300E, CD300LD, CD300LD-AS1, CD300LF, CD300LG, CD302, CD320,
CD33, CD34, CD36, CD37, CD38, CD3D, CD3E, CD3G, CD4, CD40, CD40LG, CD44, CD46, CD47, CD48, CD52, CD53, CD55, CD58, CD59, CD5L, CD6, CD63, CD68, CD69,
CD70, CD72, CD74, CD79B, CD81, CD82, CD83, CD84, CD86, CD8A, CD8B, CD9, CD93, CD96, CD99, CD99L2, CDA, CDADC1, CDAN1, CDC123, CDC14A, CDC14B, CDC16, CDC20, CDC20B,
CDC23, CDC25A, CDC25B, CDC25C, CDC26, CDC27, CDC34, CDC37, CDC37L1, CDC40, CDC42, CDC42BPA, CDC42BPB, CDC42BPG, CDC42EP1, CDC42EP2, CDC42EP3, CDC42EP4, CDC42EP5, CDC42SE1, CDC42SE2, CDC45, CDC50A, CDC50B, CDC5L,
CDC6, CDC7, CDC73, CDCA2, CDCA3, CDCA4, CDCA5, CDCA7, CDCA7L, CDCA8, CDCP1, CDCP2, CDH1, CDH10, CDH11, CDH12, CDH13, CDH16, CDH17, CDH18, CDH19, CDH2, CDH20, CDH22, CDH23,
CDH24, CDH3, CDH4, CDH5, CDH6, CDH7, CDH9, CDHR1, CDHR2, CDHR3, CDHR4, CDHR5, CDIN1, CDIP1, CDIPT, CDK1, CDK10, CDK11A, CDK12, CDK13, CDK14, CDK15, CDK16, CDK17, CDK18,
CDK19, CDK2, CDK20, CDK2AP1, CDK2AP2, CDK3, CDK4, CDK5, CDK5RAP1, CDK5RAP2, CDK5RAP3, CDK6, CDK7, CDK8, CDK9, CDKAL1, CDKL1, CDKL2, CDKL3, CDKL4, CDKL5, CDKN1A, CDKN1B, CDKN1C, CDKN2A,
CDKN2AIP, CDKN2B, CDKN2C, CDKN2D, CDKN3, CDNF, CDO1, CDON, CDPF1, CDR1, CDR2, CDR2L, CDRT15, CDRT15P3, CDRT4, CDS1, CDS2, CDT1, CDV3, CDYL, CDYL2, CEACAM1, CEACAM16, CEACAM18, CEACAM19,
CEACAM21, CEACAM3, CEACAM4, CEACAM5, CEACAM6, CEACAM7, CEACAM8, CEBPB, CEBPD, CEBPE, CEBPG, CEBPZ, CEBPZOS, CECR2, CEL, CELF1, CELF2, CELF3, CELF4, CELF5, CELF6, CELSR1, CELSR2, CELSR3, CEMIP,
CEMIP2, CEMP1, CENATAC, CEND1, CENPA, CENPB, CENPBD1P, CENPC, CENPE, CENPF, CENPH, CENPI, CENPK, CENPL, CENPM, CENPN, CENPO, CENPP, CENPQ, CENPS-CORT, CENPT, CENPU, CENPV, CEP104, CEP112,
CEP120, CEP126, CEP128, CEP131, CEP135, CEP15, CEP152, CEP162, CEP164, CEP170, CEP170B, CEP19, CEP192, CEP20, CEP250, CEP290, CEP295, CEP350, CEP41, CEP43, CEP44, CEP55, CEP57, CEP57L1, CEP63,
CEP68, CEP70, CEP72, CEP76, CEP78, CEP83, CEP85, CEP85L, CEP89, CEP97, CEPT1, CERCAM, CERK, CERKL, CERS2, CERS3, CERS4, CERS5, CERS6, CERT1, CES1, CES2, CES3, CES4A, CES5A,
CETN1, CETN2, CETN3, CETP, CFAP100, CFAP107, CFAP119, CFAP126, CFAP141, CFAP144, CFAP144P1, CFAP157, CFAP161, CFAP184, CFAP20, CFAP206, CFAP210, CFAP221, CFAP251, CFAP263, CFAP276, CFAP298, CFAP299, CFAP300, CFAP36,
CFAP410, CFAP418, CFAP43, CFAP44, CFAP45, CFAP46, CFAP47, CFAP52, CFAP53, CFAP54, CFAP57, CFAP58, CFAP61, CFAP65, CFAP68, CFAP69, CFAP70, CFAP73, CFAP74, CFAP77, CFAP90, CFAP91, CFAP92, CFAP95, CFAP96,
CFAP97, CFAP97D1, CFB, CFC1, CFD, CFDP1, CFH, CFHR1, CFHR2, CFHR3, CFHR5, CFI, CFL1, CFL2, CFLAR, CFTR, CGA, CGAS, CGB2, CGB7, CGB8, CGGBP1, CGN, CGNL1, CGREF1,
CGRRF1, CH25H, CHAC1, CHAC2, CHAD, CHADL, CHAF1A, CHAF1B, CHAMP1, CHCHD1, CHCHD2, CHCHD3, CHCHD4, CHCHD5, CHCHD6, CHCHD7, CHCT1, CHD1, CHD1L, CHD2, CHD3, CHD4, CHD5, CHD6, CHD7,
CHD8, CHD9, CHDH, CHEK1, CHEK2, CHERP, CHFR, CHGA, CHGB, CHI3L1, CHI3L2, CHIA, CHIC1, CHIC2, CHID1, CHIT1, CHKA, CHL1, CHLSN, CHM, CHML, CHMP1A, CHMP2A, CHMP2B, CHMP3,
CHMP4A, CHMP4B, CHMP4C, CHMP5, CHMP6, CHMP7, CHN1, CHN2, CHODL, CHORDC1, CHP1, CHP2, CHPF, CHPF2, CHPT1, CHRAC1, CHRD, CHRDL1, CHRDL2, CHRM1, CHRM2, CHRM3, CHRNA1, CHRNA10, CHRNA3,
CHRNA4, CHRNA5, CHRNA7, CHRNB1, CHRNB2, CHRNB3, CHST1, CHST10, CHST11, CHST12, CHST13, CHST14, CHST15, CHST2, CHST3, CHST5, CHST7, CHST8, CHST9, CHSY1, CHSY3, CHTF18, CHTF8, CHTOP, CHUK,
CHURC1-FNTB, CIAO1, CIAO2A, CIAO2B, CIAO3, CIAPIN1, CIART, CIB1, CIB2, CIB3, CIB4, CIBAR1, CIBAR2, CIC, CIDEB, CIDEC, CIITA, CILK1, CILP, CILP2, CIMAP1A, CIMAP1B, CIMAP1D, CIMAP2, CIMAP3
